Organism: Mus musculus
Source: miEAA, GO Annotations indirect mature

microRNAs (20):
mmu-miR-10a-5p, mmu-miR-10b-5p, mmu-miR-1195, mmu-miR-1199-5p, mmu-miR-124-3p, mmu-miR-150-5p, mmu-miR-151-5p, mmu-miR-203-3p, mmu-miR-290a-5p, mmu-miR-292a-5p, mmu-miR-298-5p, mmu-miR-3089-5p, mmu-miR-31-5p, mmu-miR-339-5p, mmu-miR-489-3p, mmu-miR-5135, mmu-miR-665-3p, mmu-miR-706, mmu-miR-709, mmu-miR-804

microRNA set: regulation of neutrophil migration (GO:1902622)
